Organism: Rattus norvegicus
Source: UniBind robust binding sites (part 2 of 4)
Method: ChIP-seq peaks with a well-placed motif match, within 1000 bases of a transcription start site

Genes with a site, most supported first, continued:
Gtpbp4, Lgals8, Pitrm1, Akr1e2, ENSRNOG00000050040, Asb13, Prkcq, Kin, Upf2, Itga8, Mindy3, Rsu1, Cubn, Slc39a12, ENSRNOG00000054565, Arhgap21, Greb1l, Rbbp8, Ttc39c, Cabyr, Kctd1, Mep1b, Ttr, Galnt1, Ammecr1l,
Lims2, Iws1, Bin1, Stard4, ENSRNOG00000020467, Gfra3, Hspa9, Spata24, Nrg2, Eif4ebp3, ENSRNOG00000060829, Pcdha3, Dele1, Rnf14, Lars1, Mospd4, Atg12, Ap3s1, Tnfaip8, ENSRNOG00000017106, Pcyox1l, Sh3tc2, Adrb2, ENSRNOG00000054796, Napg,
ENSRNOG00000036406, ENSRNOG00000059170, Rnmt, ENSRNOG00000016740, Stard6, C18h18orf54, AABR07032520.4, Mapk4, Dym, Adnp2, Nfatc1, Cndp1, Cdh16, Ca7, Nae1, Cklf, ENSRNOG00000051791, Got2, Slc38a7, Cnot1, Setd6, Gins3, Cfap20, Adgrg1, Dok4,
Coq9, Ciapin1, Cx3cl1, Rspry1, Nup93, Mt2, Aktip, Dnaja2, Scoc, Prkaca, Misp3, Mir1199, Farsa, Gcdh, Hook2, Dhps, Man2b1, LOC120098671, Arhgap10, Ces2, Ces2h, Phaf1, Fhod1, Tppp3, Zdhhc1,
Hsd11b2, C19h16orf86, Enkd1, Esrp2, Pla2g15, Smpd3, Cyb5b, Phlpp2, Glg1, Fcsk, Snord111b, Gabarapl2, Nudt7, Wwox, C19h16orf46, Gcsh, Hsd17b2, Hsbp1, Mlycd, ENSRNOG00000056389, Fbxo31, Zfpm1, Cyba, Mvd, Spata2L,
Afg3l1, Abcb10, Galnt2, Tsnax, Disc1, Map10, Map3k21, ENSRNOG00000052701, Tomm20, Snora14b, LOC134484162, Itgb1, Erap1, Adgrv1, Mblac2, Polr3g, Tmem161b, LOC120101307, Acot12, Zcchc9, Fam151b, Zfyve16, Serinc5, Tent2, F2rl1,
Poc5, Nsa2, Gfm2, Tmem174, Tmem171, Kgd4, Ccnb1, Slc30a5, Pik3r1, Ppwd1, Cenpk, Smim15, Ercc8, Ndufaf2, ENSRNOG00000032097, Ankrd55, Slc38a9, Plpp1, Cspg4b, ENSRNOG00000047990, ENSRNOG00000052560, Fst, Pelo, Mrps30, Ttc33,
Wdr70, Nup155, ENSRNOG00000061783, Zfp622, Otulin, ENSRNOG00000055866, Dnah5, Rsl1, Ca2, E2f5, Zfand1, Fabp5, ENSRNOG00000060543, Hnf4g, Ythdf3, Ect2, Arsl, Qrfpr, Bltp1, Nudt6, Afg2a, Plk4, Abhd18, Larp1bl, Wwtr1,
Serp1, Eif2a, Gfm1, Lxn, C2h3orf80, ENSRNOG00000028561, Golim4, Fnip2, Etfdh, C2h4orf46, Lrat, Arfip1, Fbxw7, ENSRNOG00000062254, ENSRNOG00000062204, Bcan, Slc25a44, ENSRNOG00000041875, Ubqln4, ENSRNOG00000062128, Mtx1, Dcst1, Chrnb2, Ube2q1, Tpm3,
Jtb, Ints3, ENSRNOG00000012393, S100a16, Them4, Tuft1, Rfx5, Vps72, Scnm1, Lysmd1, Prune1, Cers2, Prpf3, Mrps21, Aph1a, Ca14, Sf3b4, Acp6, Chd1l, Fmo5, Lrig2, Rhoc, Mov10, ENSRNOG00000052798, Kcna3,
ENSRNOG00000056341, Ahcyl1, Gstm7, Gstm4, Sypl2, Gpsm2, Stxbp3, Prpf38b, Rnpc3, F3, Usp53, Ap1ar, Cfi, ENSRNOG00000052248, Aimp1, Tbck, ENSRNOG00000054662, Bdh2, Ube2d3, Manba, Mttp, Adh6a, Pdlim5, Ccn1, Gipc2,
ENSRNOG00000050050, St6galnac3, LOC120101305, LOC120101327, Snord45c, LOC120101239, ENSRNOG00000050210, Tmlhe, RT1-M3-1, Ppp1r11, Trim31, Trim15, Trim26, Dhx16, Ier3, Ddr1, Sfta2, Hsd17b8, Ager, Tnxb, ENSRNOG00000000418, ENSRNOG00000054031, Snord48, Hspa1a, ENSRNOG00000000723,
Msh5, Ddah2, Abhd16a, Apom, RT1-A1, Kifc1, Hmga1, Bltp3a, Tead3, ENSRNOG00000052608, Rnf8, Glo1, Tff3, Cbs, Cstb, Icoslg, Pofut2, C20h21orf58, Prmt2, Ggt1, Lrrc75b, Snrpd3, Rab36, ENSRNOG00000055901, Ank3,
Rtkn2, ENSRNOG00000000639, Nrbf2, Pbld1, Slc25a16, ENSRNOG00000052337, Slc29a3, Eif4ebp2, Sar1a, Tysnd1, Vps26a, Naglt1, Rpf2, Fig4, Ak9, Smpd2, Afg1l, Pdss2, Cdc40, Wasf1, Pax8, ENSRNOG00000059773, Tor4a, Slc34a3, Ssna1,
Anapc2, Uap1l1, Entpd2, Paxx, Tmem141, Ddx31, Gtf3c4, Zdhhc12, Tbc1d13, Endog, Spout1, Lrrc8a, Crat, Ptpa, ENSRNOG00000059375, C3h9orf78, Usp20, Bbln, Ptges2, Eeig1, Tor2a, Hspa5, ENSRNOG00000059802, Psmd5, Igkv2-112l2,
Zbtb26, Rabgap1, Dennd1a, Wdr38, Rpl35, Arpc5l, Golga1, Acvr2a, Nmi, Tanc1, ENSRNOG00000056275, Wdsub1, Tank, Lrp2, Phospho2, Cfap210, Metap1d, Ola1, Gpr155, Atf2, Mir10b, Mtx2, Nfe2l2, Agps, Pde11a,
Rbm45, Selenoh, Timm10, Slc39a13, Mdk, Large2, Prdm11, Hsd17b12, ENSRNOG00000060735, Qser1, Eif3m, Wt1, ENSRNOG00000054235, Dnajc24, Arl14ep, Kif18a, Bdnf, ENSRNOG00000045698, Nop10, Slc12a6, Thbs1, Bmf, ENSRNOG00000042446, Bahd1, Ccdc32,
Rad51, Dnajc17, Zfyve19, Tmem87a, Ganc, Cdan1, ENSRNOG00000061523, Tubgcp4, Ell3, ENSRNOG00000015277, ENSRNOG00000041411, Gatm, Bloc1s6, Blvra, Itpripl1, Dusp2, Adra2b, Fahd2a, Mertk, Mrps26, Prnd, Trmt6, Mcm8, Hao1, Ankef1,
Mkks, Slx4ip, Tasp1, Macrod2, Dstn, Ovol2, Zfp133, Gzf1, Nanp, Nsfl1c, Fkbp1a, Fam110a, Rbck1, Snta1, Cbfa2t2, Eif2s2, Pigu, Tp53inp2, Scand1, Rab5if, Ctnnbl1, Actr5, ENSRNOG00000051892, Top1, Plcg1,
Sgk2, Tomm34, Wfdc2, Ube2c, ENSRNOG00000053247, Zfp335, Ncoa5, Zmynd8, LOC108350623, Stau1, Kcnb1, Kcng1, ENSRNOG00000042101, Cyp24a1, Cstf1, Spo11, Vapb, Lama5, Gata5, Slco4a1, Nkain4, Ppdpf, Zbtb46, Zfp512b, Samd10,
Htr5a, Cnpy1, ENSRNOG00000040346, Cdk5, Asic3, Abcb8, Nup42, Psmc2, Rsbn1l, ENSRNOG00000043176, Dmtf1, ENSRNOG00000058980, ENSRNOG00000056591, Steap4, Steap2, Gtpbp10, Pttg1ip2, Mterf1, Vps50, Pdk4, Coxfa4, Phf14, Tmem106b, ENSRNOG00000059175, Cftr,
Cped1, ENSRNOG00000005698, Strip2, Mkln1, Chchd3, Ptn, Atp6v0a4, ENSRNOG00000013944, Tbxas1, Rab19, Epha1, Nobox, ENSRNOG00000059013, Y_RNA, Atp6v0e2, Lrrc61, Repin1, Zfp775, ENSRNOG00000024617, Tmem176b, Tmem176a, Fam221a, Pals2, Skap2, Chn2,
Nod1, AABR07060610.1, Aqp1, Pyurf, Abcg2, Herc3, Smarcad1, ENSRNOG00000058257, ENSRNOG00000053679, Thnsl2, Kdm3a, Ptcd3, Polr1a, Usp39, Tmem150a, Pole4, Clec4f, Nagk, Dysf, Emx1, Smyd5, ENSRNOG00000015763, Timcc, Prokr1, Gp9,
Mgll, Tpra1, Zxdc, Slc41a3, ENSRNOG00000043588, Eif4e3, Itpr1, Brpf1, Ogg1, Camk1, Rpusd3, Fancd2os, Timp4, Cxcl12, Erc1, Rad52, Wnk1, Hdhd5, Emg1, Phb2, Iffo1, Plekhg6, Ntf3, Tigar, Prmt8,
Tspan9, ENSRNOG00000057585, Fkbp4, Magohb, Kap, Mansc1, ENSRNOG00000007115, Hebp1, Dera, Plekha5, Slco1a6, Cmas, Sult6b2, Dnai7, Rassf8, Sinhcaf, ENSRNOG00000006992, Cops5, Mybl1, Atp6v1h, Lypla1, Sdr16c5, Ndufaf6, Dpy19l4, Triqk,
Rmdn1, Slc7a13, Ccnc, Pnisr, LOC120103329, Zfp292, Rig1, Aqp3, Ube2r2, ENSRNOG00000011990, Ubap1, ENSRNOG00000039439, Sit1, Ccdc107, LOC148005763, Creb3, Tln1, ENSRNOG00000055453, Zcchc7, ENSRNOG00000053369, Zbtb5, Foxe1, Trmo, Sec61b, Alg2,
Smc2, Zfp462, Tmem245, ENSRNOG00000051069, Palm2akap2, C5h9orf152, Txn1, Dnajc25, Hsdl2, Slc31a2, Slc31a1, C5h9orf43, ENSRNOG00000055277, LOC100910017, Tmem268, LOC120103331, Cdk5rap2, Tle1, Kdm4c, Ttc39b, Sh3gl2, Plin2, ENSRNOG00000052092, LOC134479080, Mtap,
Mysm1, LOC120103235, Fggy, Tm2d1, Pgm1, Dnajc6, Leprot, ENSRNOG00000062308, Pars2, Fam151a, Dio1, Magoh, Cpt2, Zyg11a, Prpf38a, Slc5a9, Trabd2b, Cyp4a8, Mob3c, Kncn, Pik3r3, Ipp, Akr1a1, Mmachc, Ccdc163,
Urod, Kif2c, Kdm4a, Elovl1, ENSRNOG00000062258, C5h1orf210, Zfp691, Ppih, Ccdc30, ENSRNOG00000053773, Guca2b, ENSRNOG00000054075, Slfnl1, Exo5, Ppt1, Pabpc4, Utp11, Yrdc, C5h1orf122, Airim, Cdca8, Gnl2, Stk40, Eva1b, Thrap3,
Map7d1, Trappc3, Smim12, Tlr12, Zbtb8os, Rbbp4, Bsdc1, Dcdc2b, Tmem234, Pef1, Taf12, LOC120103261, ENSRNOG00000056898, LOC120103239, Atp5if1, Ptafr, Smpdl3b, Wdtc1, Ubxn11, Cnksr1, Fam110d, Pdik1l, Slc30a2, Paqr7, Stpg1,
ENSRNOG00000054640, Id3, Tas1r2, LOC120103272, Sdhb, Crocc, Arhgef19, Tmem51, ENSRNOG00000057262, Mfn2, ENSRNOG00000045061, Dffa, Kif1b, ENSRNOG00000056723, Rere, Tnfrsf9, Zbtb48, Acot7, Cep104, Dffb, Arhgef16, ENSRNOG00000013468, Ski, Mib2, Atad3a,
Vwa1, Ankrd65, Ccnl2, Dvl1, Tnfrsf4, Agrn, Cdc42ep3, Cyp1b1, Atl2, Cox7a2l, Mta3, ENSRNOG00000054672, ENSRNOG00000054592, Slc3a1, Srbd1, ENSRNOG00000054861, Mcfd2, Ppp1r21, ENSRNOG00000059986, Yipf4, Galnt14, Ehd3, ENSRNOG00000052357, Ift172, ENSRNOG00000006326,
Cgref1, Khk, Agbl5, 3110082J24Rik, Garem2, Dnmt3a, Klhl29, Pum2, Sdc1, Wdr35, Osr1, Rdh14, Ntsr2, Asap2, Cys1, Eipr1, Sntg2, Acp1, Fam110c, Lamb1, Hbp1, Sypl1, ENSRNOG00000055851, Crppa, Agmo,
Nfkbia, Mipol1, Prps1l3, ENSRNOG00000059569, Sstr1, Clec14a, Trappc6b, ENSRNOG00000060111, Fancm, Klhdc2, Nemf, Cdkl1, Pygl, Arid4a, Lrrc9, Dhrs7, Trmt5, Slc38a6, Hif1a, Pals1, Atp6v1d, Eif2s1, Vti1b, Papln, Arel1,
Fcf1, Zc2hc1c, Erg28, ENSRNOG00000056386, ENSRNOG00000055422, ENSRNOG00000046160, Gstz1, Alkbh1, Slirp, Zc3h14, Dglucy, Trip11, Slc24a4, Lgmn, Prima1, Ifi27, Clmn, Wdr20, ENSRNOG00000008067, Traf3, Amn, Exoc3l4, Klc1, ENSRNOG00000035489, ENSRNOG00000059301,
Siva1, Clba1, Tex22, Crip2, Arl13b, Pros1, Coq10a, Slc39a5, ENSRNOG00000054140, Suox, Pmel, Dgka, Cd63, ENSRNOG00000053850, Znf431l4, Tle2, Zbtb7a, Map2k2, Timm13, Amh, Mob3a, Izumo4, Mknk2, Btbd2, Ndufs7,
ENSRNOG00000016193, ENSRNOG00000015999, Polr2e, Wdr18, ENSRNOG00000062194, Med16, ENSRNOG00000052058, Palm, Notch3, Cyp4f17, Marchf2, Rab11b, Timp3, Ascl4, Pwp1, Abtb3, ENSRNOG00000057536, Ric8b, Nopchap1, Tdg, Gnptab, Slc5a8, Ntn4, Metap2, Ndufa13-ps1,
Acss3, Csrp2, Rab3ip, Cct2, Slc35e3, ENSRNOG00000056491, Msrb3, Lemd3, Rxylt1, Usp15, ENSRNOG00000045681, ENSRNOG00000054306, Dtx3, Nxph4, Lrp1, Cpq, Tspyl5, Laptm4b, ENSRNOG00000058442, ENSRNOG00000061463, Pabpc1, ENSRNOG00000059775, Dpys, ENSRNOG00000004387, Slc22a22,
AABR07057997.1, Tbc1d31, Fbxo32, Asap1, ENSRNOG00000060442, Khdrbs3, Jrk, ENSRNOG00000058042, Ly6i, Zfp41, Gli4, Naprt, Sack1h, Plec, Spatc1, ENSRNOG00000055642, Smpd5, Mroh1, Dgat1, Cpsf1, Vps28, Kifc2, Lrrc24, Ift27, Gga1,
Sh3bp1, Pdxp, Ddx17, Pdgfb, Rpl3, Snord43, ENSRNOG00000059190, Mgat3, Rbx1, Ndufa6, Cyp2d5, ENSRNOG00000012475, Cdpf1, ENSRNOG00000053803, Plxnb2, Dennd6b, Sbf1, Arsa, Shank3, Nell2, Dhh, Slc11a2, AABR07058899.1, Fignl2, Krt7,
Krt76, ENSRNOG00000060783, Krt8, Rarg, Atp5mc2, Gucy1a2, Dync2h1, Tmem123, Birc3, Endod1, Ankrd49, Mre11, Med17, Cep295, ENSRNOG00000045736, ENSRNOG00000020368, Icam1, Cdc37, Atg4d, Smarca4, Odad3, Prkcsh, Zfp653, Acp5, Glb1l2,
Igsf9b, Nfrkb, ENSRNOG00000054853, Stt3a, Tmem218, Robo3, Esam, Arhgef12, Usp2, Nherf4, Slc37a4, Upk2, ENSRNOG00000014700, LOC120094510, Il10ra, Tmprss13, Fxyd2, ENSRNOG00000061391, ENSRNOG00000054384, ENSRNOG00000052054, ENSRNOG00000060387, Fdx1, ENSRNOG00000047361, C8h11orf65, Acat1,
Hykk, Fbxo22, Tspan3, ENSRNOG00000017460, Neil1, ENSRNOG00000056498, Scamp5, Scamp2, Cyp1a1, Ccdc33, ENSRNOG00000060681, Hexa, Pkm, Uaca, ENSRNOG00000057304, Kif23, Anp32a, Cln6, Rab11a, ENSRNOG00000060577, Spg21, Rbpms2, Snx22, Usp3, ENSRNOG00000061552,
Rora, Ice2, Anxa2, Fam81a, Lipc, Tex9, Dnaaf4, Wdr72, Myo5a, Tinag, Gcm1, ENSRNOG00000058555, Eef1a1, ENSRNOG00000009330, Tent5a, Prss35, Plscr1, Xrn1, Rasa2, Dzip1l, Nck1, Slc35g2, Pccb, Slco2a1, AABR07071383.1,
Rpl29, Acy1, Mapkapk3, Nprl2, Cyb561d2, Zmynd10, Tusc2, Hyal2, Ifrd2, Sema3b, Mst1r, ENSRNOG00000019932, Ccdc71, Dalrd3, Pfkfb4, Trex1, Spink8, Pth1r, Rtp3, Glb1, ENSRNOG00000029910, Vill, Slc25a38, Vipr1, Ackr2,
ENSRNOG00000060043, Cyp8b1, Snrk, Ano10, Abhd5, LOC102552874, Cdcp1, Tmem158, Lars2, Slc6a20b, ENSRNOG00000047369, Trip10, Brcc3, Micos13, ENSRNOG00000048834, Dpp9, Taf8, ENSRNOG00000022566, Gtpbp2, Mad2l1bp, Hsp90ab1, Aars2, Mep1a, ENSRNOG00000057011, Gsta3,
Gsta6, ENSRNOG00000057659, Ogfrl1, ENSRNOG00000048338, Lgsn, Cfc1, LOC148003678, Hs6st1, Cnga3, Inpp4a, Il1r1, Il18r1, Slc9a2, Mrps9, Tgfbrap1, Tslig2, Slc40a1, Stat1, Nabp1, ENSRNOG00000052194, Sf3b1, Coq10b, ENSRNOG00000057866, Plcl1, Cyp20a1,
ENSRNOG00000061528, ENSRNOG00000057887, Igfbp2, Arpc2, Ihh, Atg9a, Ankzf1, Glb1l, Stk16, Tuba4a, Dnpep, Gmppa, Chpf, Tmem198, Stk11ip, Epha4, Pid1, Trip12, Fbxo36, Efhd1, Mlph, Rab17, Ift54, ENSRNOG00000052493, Hdac4,
Ndufa10, Ankmy1, Mab21l4, Farp2, Bok, Nudt12, ENSRNOG00000057630, LOC120094928, Ptprm, Lama1, Myl12a, Lpin2, Cdk16, Rp2, Atp6ap2, Glod5, Gripap1, Clcn5, Vcf2, Phf8, Iqsec2, Kdm5c, Ofd1, Ap1s2, Bclaf3,
Pdk3, Zfx, Pja1, ENSRNOG00000061946, Arr3, Gdpd2, ENSRNOG00000003746, Taf1, Nhsl2, Cited1, Chm, Cstf2, Rpl36a, Zmat1, Tceal8, Tbc1d8b, Cldn2, ENSRNOG00000005753, ENSRNOG00000051136, Lonrf3, Slc25a43, Upf3b, Xpnpep2, Slc25a14, Hs6st2,
Slc6a8, Dusp9, Ints6l, Fhl1, Kdm5d, Pcmt1, Fbxo30, ENSRNOG00000056019, Cited2, Pde7b, Hbs1l, ENSRNOG00000048265, Vnn1, ENSRNOG00000056881, Tpd52l1, Trmt11, Cenpw, Ahrr, Nkd2, Ice1, ENSRNOG00000051377, Fbxo5, Scaf8, Dynlt1, Rsph3,
Sod2, Map3k4, LOC120100432, Cep43, Rnaset2, Dll1, ENSRNOG00000056729, Zfp677, Zfp667, Zfp444, Fiz1, Zfp579, Kmt5c, Ccdc61, Eml2, Opa3, Ercc1, Trappc6a, Nectin2, Bcl3, Pvr, Ceacam20, Zfp180, ENSRNOG00000046500, Xrcc1,
Zfp526, Dmac2, B9d2, Cyp2t1, Numbl, Sertad1, Fbl, Dyrk1b, Med29, Nfkbib, Sirt2, Lgals4, Sipa1l3, Zfp382, Rbm42, Usf2, Pdcd2l, Gpatch1, Cep89, Faap24, Slc7a9, ENSRNOG00000052041, Syt3, Myh14, Tbc1d17,
Akt1s1, Fuz, Prrg2, Nosip, Rps11, ENSRNOG00000062298, Ruvbl2, Gys1, ENSRNOG00000036301, Bax, Hsd17b14, Fut2, Syngr4, Tmem143, ENSRNOG00000050806, Prmt3, Svip, Cyfip1, ENSRNOG00000060733, Mtmr10, Fan1, Mphosph10, Mcee, Pcsk6, Snrpa1,
Selenos, Adamts17, ENSRNOG00000044576, Arrdc4, Nr2f2, Akap13, Mrps11, Mrpl46, Ticrr, Arpin, Sema4b, Cib1, Vps33b, Unc45a, Hddc3, Pde8a, Homer2, Cfap161, Mesd, Fah, Ctsc, Tmem135, Ccdc81, Pcf11, Nars2,
Pak1, Rps3, Snord15a, ENSRNOG00000053276, Rab6a, Clpb, Inppl1, Nup98, Mrpl17, Eif3f, ENSRNOG00000014214, Nrip3, Tmem41b, Parva, ENSRNOG00000054914, Psma1, C1h11orf58, Coq7, Umod, Pdilt, Rexo5, Eri2, Abca16, Polr3e, Scnn1g,
Gga2, Ndufab1, Sh2b1, Atxn2l, Sgf29, Sult1a1, Slx1b, Bola2, Ppp4c, Aldoa, Taok2, ENSRNOG00000020217, Cd2bp2, Zfp688, Orai3, Rgs10, Tial1, Bag3, Inpp5f, Eef1akmt2, Mki67, Lrrc27, Kndc1, LOC103691261, Urah,
Ifitm2, B4galnt4, Phrf1, Taldo1, Igf2, ENSRNOG00000054222, Ccnd1, Tpcn2, Cpt1a, Cdk2ap2, C1h11orf86, Ctsf, Yif1a, Rab1b-ps1, Slc25a45, Tigd3, Pola2, Mrpl49, Fau, Snx15, Arl2, Ppp2r5b, ENSRNOG00000051621, Fkbp2, Slc3a2,
Snord27, ENSRNOG00000059148, Snord26, Stx5, Lrrn4cl, C1h11orf98, Snora57, Rom1, B3gat3, Tut1, Asrgl1, Incenp, Fads3, ENSRNOG00000020693, Tmem109, Ms4a18, ENSRNOG00000041469, Nmrk1, Gna14, Pcsk5, Dock8, Smarca2, Ak3, Rln1, AABR07006688.2,
Uhrf2, ENSRNOG00000052057, AABR07006740.1, Ifit3, Rpp30, Hectd2, ENSRNOG00000061638, Zfp518a, ENSRNOG00000051826, Blnk, AC096301.1, Lcor, Pgam1, R3hcc1l, Loxl4, Hps1, Cox15, Cutc, Bloc1s2, Sec31b, Fbxl15, Borcs7, Cnnm2, Sh3pxd2a, Sfr1,
Xpnpep1, Add3, Mxi1, Acsl5, Nrap, ENSRNOG00000016926, Pnliprp2, Prlhr, Parn, ENSRNOG00000003151, ENSRNOG00000045696, Ciita, Mettl22, Tmem114, Eef2kmt, Septin12, AABR07072078.2, Dnaja3, Glis2, Adcy9, Trap1, Slx4, Ift38, C10h16orf90, Zfp174,
Zfp263, Zfp213, Thoc6, Hcfc1r1, ENSRNOG00000053437, Mlst8, Tsc2, Nthl1, Tbl3, Clcn7, Mrpl28, Snrnp25, Neurl1b, Stk10, ENSRNOG00000058259, ENSRNOG00000058347, Slu7, Rack1, LOC120095394, ENSRNOG00000046457, ENSRNOG00000057687, Hspa4, Shroom1, ENSRNOG00000053338, Rapgef6,
Lyrm7, Gm2a, G3bp1, Sap30l, Sh3bp5l, Rnf187, Trim17, ENSRNOG00000031790, ENSRNOG00000053582, ENSRNOG00000022725, Wnt9a, Jmjd4, Snap47, Cops3, Srebf1, Tom1l2, Atpaf2, Gid4, Alkbh5, ENSRNOG00000050584, Mief2, Aldh3a2, Pigl, Pmp22, Dnah9,
Usp43, Stx8, Cfap52, Ccdc42, Odf4, Slc25a35, Rangrf, Pfas, Dnah2, Shbg, Sat2, Fxr2, Mpdu1, ENSRNOG00000058245, Slc2a4, Phf23, Slc16a13, Alox12, ENSRNOG00000026488, Psmb6, Eno3, Nup88, Rpain, Smtnl2, Ube2g1,
Zzef1, Cyb5d2, ENSRNOG00000062057, ENSRNOG00000061994, Mir212, Mir132, Rtn4rl1, Slc6a4, Rilp, Slc43a2, Liat1, Mrm3, Timm22, Sez6, Rab34, Wsb1, Atad5, C10h17orf75, LOC120095458, Myo1d, Cct6b, Zfp830, Lig3, ENSRNOG00000051364, Ccl9,
Rpl30-ps1, Lhx1, ENSRNOG00000027818, Ints2, Prr11, Ska2, Trim37, Rad51c, Tex14, ENSRNOG00000053959, ENSRNOG00000058438, LOC120095489, ENSRNOG00000057333, Septin4, Rnf43, Mrps23, Msi2, Tom1l1, ENSRNOG00000052162, Utp18, Pdk2, Itga3, Fam117a, Phospho1, Ttll6,
Snx11, Pnpo, ENSRNOG00000055533, ENSRNOG00000050635, Med1, Erbb2, Cdc6, Rara, ENSRNOG00000014233, ENSRNOG00000052682, Stat5a, Naglu, Mlx, ENSRNOG00000051344, G6pc1, Aarsd1, Dusp3, Cfap97d1, Nags, Tmub2, Grn, Ccdc43, Kif18b, Dcakd, Hexim1,
Fmnl1, Gosr2, ENSRNOG00000055135, Cyb561, Ace, Map3k3, ENSRNOG00000052902, Cep112, Rgs9, Map2k6, Vcf1, Mtnap1, Nherf1, Fads6, Mrps7, Gga3, H3f3b, Evpl, Foxj1, Qrich2, LOC120095357, Cygb, ENSRNOG00000054872, Cyth1, Cant1,
Rbfox3, Slc38a10, Hgs, Arl16, Gcgr, P4hb, Tex19.1, Qtgal, Epha3, Nrip1, ENSRNOG00000059180, LOC120095748, Map3k7cl, Krtap24-1, Atp5po, Smim11, Igsf5, Tmprss2, ENSRNOG00000052394, Tbc1d23, Trmt10c, Cblb, Gtpbp8, ENSRNOG00000062175, ENSRNOG00000055598,
ENSRNOG00000062181, Adprh, Pla1a, ENSRNOG00000038951, Fbxo40, Casr, Dtx3l, Parp9, Zfp148, ENSRNOG00000061308, Tm4sf19, Xxylt1, Mb21d2, Ccdc50, Cldn1, Sst, Hrg, Ahsg, Dgkg, Etv5, ENSRNOG00000056957, Abcf3, Hira, Ufd1, Cldn5,
Tbx1, Snora77b, Ess2, Hic2, Mcm4, Prkdc, ENSRNOG00000050589, ENSRNOG00000051402, ENSRNOG00000055570, Arhgef18, Pnpla6, Xab2, Pet100, Lrrc8e, Cers4, Hsph1, Uspl1, Pan3, ENSRNOG00000055687, Gtf3a, Zfp655, Atp5mf, Zdhhc4, ENSRNOG00000056197, Eif3b,
Psmg3, Gpr146, Cox19, Adap1, Zfp68, Akap17a, Lamtor4, Irs3, Mospd3, Ephb4, Ufsp1, Plod3, Znhit1, Alkbh4, Lrwd1, Rasa4, Ywhag, Hip1, Bcl7b, ENSRNOG00000001484, ENSRNOG00000053790, ENSRNOG00000062191, Ran, Snrnp35, Mtrfr,
Pitpnm2, Ccdc62, ENSRNOG00000061599, ENSRNOG00000001339, ENSRNOG00000057941, P2rx4, Gpn3, Fam216a, Ddx54, Fbxw8, Suds3, Bicdl1, Srsf9, Foxn4, Alkbh2, Usp30, Svop, Dao, Pitpnb, ENSRNOG00000054829, Pus1, Golga3, ENSRNOG00000002791, Kdsr, Nifk,
ENSRNOG00000049201, Tmem177, Tmem37, C13h2orf76, Dbi, Ccdc93, Actr3, Ccnt2, R3hdm1, Pfkfb2, Pigr, Rassf5, Pm20d1, Sox13, Adipor1, Lgr6, Aspm, Cdc73, Ro60, Uchl5, Tsen15, Smg7, Mr1, Acbd6, Ralgps2,
Rasal2, ENSRNOG00000057851, Mrps14, Dnm3, Fmo2, Kifap3, Scyl3, Uck2, Aldh9a1, Lmx1a, Tomm40l, Ufc1, Nit1, ENSRNOG00000003983, Usf1, LOC120096440, Tagln2, Fcrl6, Dusp23, Adss2, Drc8, ENSRNOG00000061273, Hlx, ENSRNOG00000051583, Lyplal1,
LOC120096370, Rrp15, Ptpn14, ENSRNOG00000056094, Hsd11b1, Crlf2, Idua, ENSRNOG00000000060, Tmed5, Mtf2, Rpl5, Btbd8, Aff1, Ptpn13, ENSRNOG00000062001, Wdfy3, ENSRNOG00000045148, Enoph1, Hnrnpdl, Ccng2, Septin11, Stbd1, Cxcl10, Sdad1, Cxcl1,
Gc, Ugt2b37, Ugt2b35, Ugt2b-ps1, Ythdc1, Cenpc, Rpl39-ps12, Paics, Ppat, Gsx2, ENSRNOG00000054395, Dcun1d4, Uchl1, Pds5a, Rbpj, Smim20, Slit2, Bst1, Wdr1, Evc, Acox3, Hgfac, LOC120096762, Rnf185, Selenom,
Gal3st1, Sec14l2, Ccdc157, Sf3a1, Castor1, Mtmr3, Nf2, Nefh, ENSRNOG00000054716, Ewsr1, Rhbdd3, Polm, ENSRNOG00000052037, H2az2, Tbrg4, C14h7orf57, Upp1, Egfr, Slc1a4, ENSRNOG00000061005, Dema1, Pnpt1, Vdac2, Chchd1, Nudt13,
Zfp385d, Ube2e1, Rarb, Slc4a7, ENSRNOG00000053511, Kctd6, Flnb, Cnih1, ENSRNOG00000054173, ENSRNOG00000042516, Pnp, Arhgef40, Supt16h, AABR07017902.1, Mrpl52, Lrp10, Haus4, Bcl2l2, Ngdn, Zfhx2, Pck2, Dcaf11, Tm9sf1, Tinf2, Dhrs1,
Nop9, Atp12a, Pspc1, Eef1akmt1, Cdadc1, Nup58, Spata13, ENSRNOG00000054168, Spryd7, Pbk, Ephx2, Bnip3l, Gnrh1, ENSRNOG00000013441, Rnaseh2b, Gucy1b2, Ints6, Ctsb, Slc25a37, Pdlim2, Fhip2b, Itm2b, Rubcnl, ENSRNOG00000054138, Gtf2f2,
Dnajc15, Wbp4, Diaph3, Tbc1d4, Dnajc3, Slc15a1, ENSRNOG00000055392, Slmap, ENSRNOG00000053192, Prkcd, Rft1, Itih1, Pbrm1, Gnl3, Dph3, Oxnad1, Timm23, Parg, Mapk8, Fam25a, Dydc1, Mbl1, Tmem38a, Smim7, Med26,
Ap1m1, Tpm4, Abhd8, Colgalt1, Arrdc2, Ifi30, Mpv17l2, Isyna1, Ell, Kxd1, Tssk6, Ndufa13, Pbx4, AABR07025051.3, Hpf1, Cdkn2aip, Ing2, Cfap97, Snx25, Ufsp2, Cfap96, Fam149a, Frg1, Dlc1, Cldn23,
ENSRNOG00000054950, Ppp1r3b, Dctn6, ENSRNOG00000058948, LOC120097635, F7, Rab20, Col4a1, Lig4, ENSRNOG00000036404, Prxl2c, Qng1, Tgfbi, Fbxl21, Slc25a48, ENSRNOG00000047934, ENSRNOG00000033993, Zfp346, Rnf44, Thoc3, Sfxn1, Nfil3, Nxnl2, ENSRNOG00000055091, Ippk,
Fam120a, LOC120097987, Dek, Jarid2, Elovl2, Pak1ip1, Sirt5, Bloc1s5, Riok1, Cage1, Ssr1, Rreb1, Fars2, Lyrm4, Rpp40, Pxdc1, Tubb2a, Wrnip1, ENSRNOG00000039120, Prl3b1, Slc17a3, ENSRNOG00000057799, ENSRNOG00000049198, ENSRNOG00000053374, Stard3nl,
B3galnt2, ENSRNOG00000058764, Mtr, Akr1c2, ENSRNOG00000050243, Fbh1, Ankrd16, Il15ra, Rbm17, Echdc3, Bend7, ENSRNOG00000051589, Stam, Mrc1, Cacnb2, Msrb2, ENSRNOG00000046845, Gpr137b, Ero1b, Mtmr1, ENSRNOG00000059717, Ankrd29, ENSRNOG00000060341, ENSRNOG00000022163, ENSRNOG00000052389,
Zfp397, Zfp35, Rmp24, Sap130, Slc25a46, Proc, Wdr36, Epb41l4a, LOC120098343, Fam13b, Pfdn1, Hars2, Hars1, Vault, Slc25a2, ENSRNOG00000019799, Rell2, Hdac3, LOC120098448, Arhgap26, ENSRNOG00000048800, Rbm27, Ppp2r2b, Dtwd2, ENSRNOG00000058709,
Srfbp1, ENSRNOG00000057282, Snx2, ENSRNOG00000054920, Gramd2b, Vdac1-ps11, Prrc1, Mir3557, Arhgef37, ENSRNOG00000042682, ENSRNOG00000051724, Nars1, Zfp532, Grp, ENSRNOG00000053866, Cxxc1, Smad7, Atp9b, ENSRNOG00000053053, Ptgr3, Socs6, Rttn, Pdp2, Cmtm2b, ENSRNOG00000057797,
Polr2c, Mt1a, Ces1dl1, Tecr, ENSRNOG00000057477, Il27ra, Rfx1, ENSRNOG00000024754, Get3, Slc10a7, Ctcf, Ranbp10, Tsnaxip1, ENSRNOG00000055745, Tango6, Cog8, Nip7, Marveld3, Dhodh, Znrf1, Bcar1, Mon1b, Cenpn, Gan, Atp2c2,
Gse1, Il17c, Piezo1, Galns, Cdk10, Tcf25, ENSRNOG00000062052, Nup133, Taf5l1, Agt, ENSRNOG00000061610, Cast, Slf1, Kiaa0825, Lysmd3, Cox7c, Homer1, Jmy, Dmgdh, Bhmt2, Scamp1, Hmgcr, Btf3, Mrps27, Ptcd2,
Mccc2, Trappc13, Trim23, Cwc27, Mtrex, Dhx29, Nnt, C2h5orf34, ENSRNOG00000027263, Selenop, Fbxo4, Gdnf, Brix1, Rad1, C1qtnf3, Adamts12, ENSRNOG00000061419, Mtmr12, Myo10, Rbisl2, Lrrcc1, Ralyl, Impa1, Pmp2, Tpd52,
Mrps28, Pex2, Actl6a, Mrpl47, Ndufb5, ENSRNOG00000038552, Fxr1, Trpc3, Jade1, Sclt1, C2h4orf33, Noct, P2ry1, ENSRNOG00000052971, Miso1, ENSRNOG00000059120, Tiparp, ENSRNOG00000054441, Veph1, Rarres1, Trim59, ENSRNOG00000045814, Nmd3, Sptssb, Schip1,
Ppid, Tmem144, Pdgfc, Tmem131l, Snord73b, Snord73a, Fcrl1, Etv3, Naxe, Rhbg, Pmf1, Lmna, Gon4l, Rusc1, Scamp3, Mir3541, Hax1, Rnu6-278, Rab13, Cgn, Setdb1, Tars2, Ciart, Bola1, ENSRNOG00000030736,
ENSRNOG00000045753, ENSRNOG00000060042, Txnip, AABR07012592.1, Polr3gl, Rbm8a, Pias3, Reg4, Hsd3b5, Wdr3, Gdap2, Man1a2, Ptgfrn, Igsf3, Vangl1, Olfml3, Rsbn1, Ppm1j, AC097845.1, Gnat2, Psma5, Sars1, Elapor1, ENSRNOG00000042160, ENSRNOG00000057001

Transcription factor: Hnf4a (hepatocyte nuclear factor 4, alpha)
